GO term: autolysosome membrane
Species: Gallus gallus
Database: Gene Ontology annotations
Description: A lipid bilayer that surrounds an autolysosome, a single-membrane-bounded vesicle in which endogenous cellular material is degraded.
Identifier: GO:0120281
Parent terms: is a lysosomal membrane; part of autolysosome
Aspect: cellular component
Evidence codes: IEA electronic annotation

Genes annotated directly: located in, IEA (4):
RAB30 STX17 RAB39B RAB39A
